Organism: Homo sapiens
Source: Harmonizome dataset GEO Signatures of Differentially Expressed Genes for Diseases
Set type: disease perturbation
Association: gene-disease associations by differential expression of gene following disease perturbation
Measurement: gene expression by microarray

Increased expression (300):
GOSR1 NDUFAF1 YIPF6 SNX5 FAM32A GGCX SMG8 FAM53C STAMBP LCOR PFDN1 PXDC1 GTF2E1 CCNH C10orf88 SRPK1 EIF3J NIPA2 KIAA0232 VPS26A RAD17 EIF2B5 ARPC5L GNL3 PRPS1
PEX19 UBAP2 FLAD1 TMED10 MARCHF6 IFT38 TJAP1 PXMP4 PSMA1 KLHDC3 SEMA3G MSL3 CLTA ZNF263 SAR1B HSBP1 DNASE1 PIGF CDK4 ATP6V1H SYNE2 GMPPA OGFR RIC8B CC2D1A
PSMB4 GALNT1 DPP8 USP9X ADIPOR2 VEZF1 APTX TTPAL PSMC2 ITGAM DDX28 GORASP2 NAA60 CAB39 PMS1 NDUFA6 JTB FOXP1 NOL7 PIK3CD HIVEP2 ADH5 SUMO1 AP2A2 CBR4
CKAP2 EXOSC8 KCMF1 MARK3 LAMP1 NOL11 SLIT2 DHX16 GPBP1L1 PSMB6 SHANK2 AP2S1 TEDC2 IFNA17 CSAD ULBP1 FBXW11 TCF12 ATP6V1G2 CEACAM4 UBAP1 DOLK SULT1A1 DDI2 MID1IP1
USP47 PARP2 ABCE1 MRPS31 TMEM33 SYNCRIP DNAJC11 PIGB PKMYT1 TOMM34 PKNOX2 SFN PAIP1 GP1BA LIMCH1 UBQLN2 PKLR COPS8 ACACB HOXA5 PROSER1 SLC4A1AP PLA2G6 CHMP6 EMP2
NECTIN2 GGPS1 RO60 CCT4 ZNF174 FBXW2 RAB5IF UBE2L3 SPINT1 TXNL1 RNF122 COPS5 SGCG NAT10 CSNK2A1 TOMM70 SCAPER OSBPL11 TOP1 CACYBP BAG2 ZNF207 SAP30 TRAPPC8 PIAS1
ZNF419 PSMD7 COQ7 NCKAP1 CCT7 HMGN2 COMMD3 CALM3 DAZ3 GNAI3 CSNK1A1 POLB MRPS22 CLCN4 NFATC1 HAT1 ZNF133 ATP6V1C2 RFXANK GTPBP8 PRRG1 VAX2 EPHB1 KMT5B CBLB
ABRAXAS2 CAP1 PPP2R2A DNAAF5 KCTD14 LSM6 GTF2A2 ETF1 MED13L RASSF3 CRYBG2 GLO1 INTS5 KCNS3 PUS3 MRPL3 MBD4 ARRB1 MZT2B RNF146 LAPTM4A CHTOP NCOR1 SLC39A11 SELENOT
CNOT1 COA3 RPP38 ITSN2 FOXF1 AKT2 MMS19 AP3S2 TRIAP1 FIG4 BTBD3 PTGES3 INTS9 PCYOX1 ZNF136 NDUFB5 RBM41 BTBD9 KIAA0586 LPXN RDX TMED9 WDR45 PCDHB11 ZBTB40
PTCRA FOXN3 EXT2 PMF1 OTUB1 ZBTB20 RXRG DTX4 ITM2B MID2 PSMB7 COL4A6 ZRSR2 BANF1 STAU1 MCTS1 ZNF132 GYPC FNDC4 AP1M2 TRIT1 ZFYVE9 IGBP1 AVPI1 TOP3A
MATR3 NDUFA3 TSPAN9 REEP1 SCUBE2 KBTBD2 GCC1 UBE2Z SIVA1 UNC50 TTC12 PSMD1 RAF1 ICOSLG KRT10 LRRC3B CYP2A6 ERAL1 COX17 TLR4 PEX11B HS1BP3 SUMO4 PSMA3 SPRY1
MSRB2 DNAJA1 PAFAH1B1 CNPY2 HSPB3 SMC6 FUCA1 CALCOCO2 GOLGA5 TRMO SLC25A1 BAG3 C1GALT1C1 CELSR2 HMGB3 DHX32 MRPS35 FHIT SLC16A10 SUPT4H1 NR2F1 INSR SYNJ2 FBXO7 FASTK

Decreased expression (300):
RIOK3, RPS7, ABCB7, PRKRA, MPHOSPH10, HSPB8, ERLIN1, ANP32B, BPTF, NEK3, RPL31, MMUT, FAH, SEC22A, PITX3, TSR1, UTP18, AMZ2, BAG6, ARL1, KLHL35, QARS, TUBGCP4, RAP1A, PABPC4,
HNRNPA1, VIM, CYP1B1, PRNP, TPD52L1, MOAP1, TCAF1, GALC, CIZ1, EIF3E, PFDN5, PMS2P1, SWAP70, ATP6V1G1, MCAM, FXYD1, CYP46A1, RBM25, CD63, SPSB3, RPL36AL, KLC1, PPP2R2D, FAF1, STOML2,
NGRN, GUF1, COG5, PTPRN2, NUP37, CLK4, KCTD12, MPZL1, RPL37, TUG1, RPL15, HSPB2, THOC6, HARS2, ALMS1, LARP1, DNMBP, CAPN3, ATP6V0B, PANK3, GLOD4, TSC1, GTF3A, HEATR1, FAM131A,
PIERCE1, CAMK2B, RPL10A, DDOST, BAG1, CEPT1, DFFA, ATM, SERBP1, GSN, ABCC10, SERPINB6, ASIC3, DZIP3, FAM20B, SNN, ZDHHC4, TMEM231, CSDE1, MYO1C, EIF3H, MNAT1, MYL4, METTL3, LUC7L2,
VDAC2, LAP3, COX7A2L, C6, PTPN3, PZP, EIF3K, APLP2, MYD88, ATF4, CCNB1IP1, HPRT1, ACTG1, GFPT1, TPM1, PEX1, ADARB1, RPL3, SYNPO, GAS6, NUP43, SPAG9, PPP1CC, TM6SF1, TOMM40,
CRTAP, SMS, MYO5C, MIA3, SNX24, MTMR4, FBL, LMO7, OXA1L, CDK5RAP3, TRAPPC2L, ATP5MG, CRLF3, ADH1A, IPO7, RPL24, PPP2R5D, THRA, ELSPBP1, GARRE1, CALM2, ZNF516, BCL2L13, TMUB2, SELP,
PKP4, SOD3, DMXL1, CLEC10A, ACTB, RPL36A, KXD1, PRKAB2, ATP5F1C, OPTN, LSM2, RPS3, MPDZ, MAP3K7, GATD3, ART1, NAA10, FTH1, SLC2A3, MAK16, HNRNPC, ARPC3, EOLA1, CD34, SPATS2,
RIOX2, METTL1, SLC22A4, RPS25, RCOR3, COX5A, CD93, CRK, KCTD2, SEMA4F, ATF2, SLC25A5, CTNND1, SLF2, ERCC8, MYDGF, PUS7, CHKB, SMAD4, CAST, DNAJC16, ZYX, NAP1L1, HSP90AB1, NDUFS3,
POMGNT1, PCCB, JAG2, TARBP1, MPG, PRCC, INPP4B, SPTLC2, ILF2, MIIP, AHCY, URI1, VEGFC, CPNE3, RABEP1, PIAS3, JRK, PHLDB1, CSTF2, NHEJ1, TRMT11, PARP12, RNASEH2A, ATP6V0C, MMP11,
ABCF1, CCT2, YPEL5, POLR3E, EIF3G, PRKCQ, TUFM, BRD9, MAGED2, MRS2, CTRC, GNL3L, EIF3A, SOD1, PUM1, COX7C, PRDX3, BMP1, PRUNE1, SSR2, OSTM1, USP24, ZNF337, GAPT, GNAI2,
SMARCD3, RPL6, EIF4B, KIF5B, CIRBP, NDUFB8, SCRIB, RHOT1, SRGAP3, ARHGAP5, STS, EIF2B2, DDX21, FRS3, SNHG32, AMPD3, CPSF7, ZNF236, SQOR, C1QBP, DKC1, PNPO, MMP9, RGL2, ILF3,
CLIC5, TRIM62, DDX18, PBX2, MYG1, SEC23A, PMS2P3, PA2G4, STX7, NOC3L, SPARCL1, RYR1, IL11RA, RNF144A, RRN3, ELOVL1, GOLGA2, WDR3, PTPRM, IL13RA1, CXCR4, ALDH6A1, DMAC2L, RUSC2, PLSCR1

Gene set: Obesity_Muscle - Striated (Skeletal) (MMHCC)_GSE474
Study: GSE474
Link: http://www.ncbi.nlm.nih.gov/geo/query/acc.cgi?acc=GSE474
